Organism: Rattus norvegicus
Source: Gene Ontology annotations
Aspect: biological process
Evidence codes: ISO sequence orthology

Genes annotated directly (3):
- Bax (BCL2 associated X, apoptosis regulator): acts upstream of or within, ISO
- Notch1 (notch receptor 1): acts upstream of or within, ISO
- Bcl2l11 (Bcl2-like 11): acts upstream of or within, ISO

GO term: apoptotic process involved in embryonic digit morphogenesis
Any apoptotic process that is involved in embryonic digit morphogenesis.
Identifier: GO:1902263
Synonyms: apoptotic cell death involved in embryonic digit morphogenesis; apoptotic programmed cell death involved in embryonic digit morphogenesis; programmed cell death by apoptosis involved in embryonic digit morphogenesis
Parent terms: is a apoptotic process involved in morphogenesis; part of embryonic digit morphogenesis
